Organism: Homo sapiens
Source: Harmonizome
curated annotations of genes with molecular functions

delta4-3-oxosteroid 5beta-reductase activity: AKR1C3
  Catalysis of the reactions: (1) 5beta-cholestan-3-one + NADP+ = cholest-4-en-3-one + NADPH + H+ and (2) 17,21-dihydroxy-5beta-pregnane-3,11,20-trione + NADP+ = cortisone + NADPH + H+. (Gene Ontology, GO_0047787)
thiolester hydrolase activity: ACOT8, ESD, HAGH, HAGHL, PPT2
  Catalysis of the reaction: RCO-SR' + H2O = RCOOH + HSR'. This reaction is the hydrolysis of a thiolester bond, an ester formed from a carboxylic acid and a thiol (i.e., RCO-SR'), such as that found in acetyl-coenzyme A. (Gene Ontology, GO_0016790)
vitamin D 23-hydroxylase activity: CYP24A1, CYP3A4
neurotrophin receptor binding: BDNF, NGF, NTF3, NTF4
  Interacting selectively and non-covalently with a neurotrophin receptor. (Gene Ontology, GO_0005165)
interleukin-3 receptor activity: CSF2RB, IL3RA
  Combining with interleukin-3 and transmitting the signal from one side of the membrane to the other to initiate a change in cell activity. (Gene Ontology, GO_0004912)
cysteine-tRNA ligase activity: CARS1, CARS2
  Catalysis of the reaction: ATP + L-cysteine + tRNA(Cys) = AMP + diphosphate + L-cysteinyl-tRNA(Cys). (Gene Ontology, GO_0004817)
deoxyribonuclease inhibitor activity: DFFA
C-C chemokine receptor activity: CCR1, CCR5, CCR6, CCR7, GPR75
  Combining with a C-C chemokine and transmitting the signal from one side of the membrane to the other to initiate a change in cell activity. C-C chemokines do not have an amino acid between the first two cysteines of the characteristic four-cysteine motif. (Gene Ontology, GO_0016493)
fructose-bisphosphate aldolase activity: ALDOA, ALDOB, ALDOC
  Catalysis of the reaction: D-fructose 1,6-bisphosphate = glycerone phosphate + D-glyceraldehyde-3-phosphate. (Gene Ontology, GO_0004332)
CDP-diacylglycerol-inositol 3-phosphatidyltransferase activity: CDIPT
  Catalysis of the reaction: myo-inositol + CDP-diacylglycerol = 1-phosphatidyl-1D-myo-inositol + CMP + H(+). (Gene Ontology, GO_0003881)
phosphopantothenoylcysteine decarboxylase activity: PPCDC
  Catalysis of the reaction: N-[(R)-4-phosphonatopantothenoyl]-L-cysteinate + H(+) = CO(2) + pantetheine 4'-phosphate. (Gene Ontology, GO_0004633)
sulfate adenylyltransferase (ATP) activity: PAPSS1, PAPSS2
  Catalysis of the reaction: ATP + sulfate = diphosphate + adenylylsulfate. (Gene Ontology, GO_0004781)
AMP deaminase activity: AMPD1, AMPD2, AMPD3
  Catalysis of the reaction: AMP + H2O = IMP + NH3. (Gene Ontology, GO_0003876)
cholesterol 24-hydroxylase activity: CYP46A1
  Catalysis of the reaction: cholesterol + H(+) + NADPH + O(2) = (24S)-24-hydroxycholesterol + H(2)O + NADP(+). (Gene Ontology, GO_0033781)
3-galactosyl-N-acetylglucosaminide 4-alpha-L-fucosyltransferase activity: FUT3, FUT5
  Catalysis of the reaction: GDP-L-fucose + beta-D-galactosyl-(1,3)-N-acetyl-D-glucosaminyl-R = GDP + beta-D-galactosyl-(1,3)-[alpha-L-fucosyl-(1,4)]-N-acetyl-D-glucosaminyl-R. (Gene Ontology, GO_0017060)
dolichyl pyrophosphate Man9GlcNAc2 alpha-1,3-glucosyltransferase activity: ALG6
  Catalysis of the addition of the first glucose residue to the lipid-linked oligosaccharide precursor for N-linked glycosylation; the transfer of glucose from dolichyl phosphate glucose (Dol-P-Glc) on to the lipid-linked oligosaccharide Man(9)GlcNAc(2)-PP-Dol. (Gene Ontology, GO_0042281)
UDP-N-acetylglucosamine diphosphorylase activity: UAP1, UAP1L1
  Catalysis of the reaction: N-acetyl-alpha-D-glucosamine 1-phosphate + UTP = diphosphate + UDP-N-acetyl-alpha-D-glucosamine. (Gene Ontology, GO_0003977)
palmitoyl-CoA ligase activity: ACSL3, ACSL4, SLC27A4
methylmalonyl-CoA epimerase activity: MCEE
  Catalysis of the reaction: (R)-methylmalonyl-CoA = (S)-methylmalonyl-CoA. (Gene Ontology, GO_0004493)
hemoglobin alpha binding: HBB, HBD, HBE1, HBG1, HBG2
  Interacting selectively and non-covalently with a hemoglobin alpha chain. (Gene Ontology, GO_0031721)
apelin receptor binding: APELA, APLN
  Interacting selectively and non-covalently with an apelin receptor. (Gene Ontology, GO_0031704)
linoleoyl-CoA desaturase activity: FADS1, RAPSN
interleukin-27 receptor binding: MYDGF
  Interacting selectively and non-covalently with the interleukin-27 receptor. (Gene Ontology, GO_0045523)
complement component C3a binding: PHB1
acrosin binding: SERPINA5, ZP1, ZP2, ZP3, ZP4
  Interacting selectively and non-covalently with acrosin, a protein that is found in the acrosomes of sperm and possesses protease and carbohydrate binding activities. (Gene Ontology, GO_0032190)
glycerophosphocholine cholinephosphodiesterase activity: ENPP6
  Catalysis of the reaction: sn-glycero-3-phosphocholine + H(2)O = choline phosphate + glycerol + H(+). (Gene Ontology, GO_0047390)
sulfatide binding: CLN3, CLN6, MANF, PPT1, TPP1, TREM2
nicotinamide N-methyltransferase activity: NNMT
  Catalysis of the reaction: S-adenosyl-L-methionine(1+) + nicotinamide = 1-methylnicotinamide + S-adenosyl-L-homocysteine. (Gene Ontology, GO_0008112)
thiosulfate sulfurtransferase activity: MOCS3, MPST, TST, UBA6
  Catalysis of the reaction: hydrogen cyanide + thiosulfate = H(+) + sulfite + thiocyanate. (Gene Ontology, GO_0004792)
C-methyltransferase activity: NOP2, NSUN4, NSUN5, TRMT2A, TRMT2B
  Catalysis of the transfer of a methyl group to the carbon atom of an acceptor molecule. (Gene Ontology, GO_0008169)

Collection: GO Molecular Function Annotations 2023
